Translesion Synthesis By POLI R-HSA-5656121
Homo sapiens, Enrichr library Reactome 2022

Set type: genes taking part in a curated pathway
Resource: https://reactome.org/download-data

Genes (17):
- MAD2L2 (mitotic arrest deficient 2 like 2)
- PCNA (proliferating cell nuclear antigen)
- POLI (DNA polymerase iota)
- POLR1A (RNA polymerase I subunit A)
- POLR1B (RNA polymerase I subunit B)
- REV1 (REV1 DNA directed polymerase)
- REV3L (REV3 like, DNA directed polymerase zeta catalytic subunit)
- RFC2 (replication factor C subunit 2)
- RFC3 (replication factor C subunit 3)
- RFC4 (replication factor C subunit 4)
- RFC5 (replication factor C subunit 5)
- RPA3 (replication protein A3)
- RPS27A (ribosomal protein S27a)
- SLC19A1 (solute carrier family 19 member 1)
- UBA52 (ubiquitin A-52 residue ribosomal protein fusion product 1)
- UBB (ubiquitin B)
- UBC (ubiquitin C)
